Organism: Homo sapiens
Source: Enrichr library DisGeNET
Set type: genes associated with a disease
Resource: https://www.disgenet.org

Genes (28):
- AKAP9 (A-kinase anchoring protein 9)
- ANK2 (ankyrin 2)
- CALM1 (calmodulin 1)
- CALM2 (calmodulin 2)
- CALM3 (calmodulin 3)
- CAV3 (caveolin 3)
- CD59 (CD59 molecule (CD59 blood group))
- DSP (desmoplakin)
- EIF2AK3 (eukaryotic translation initiation factor 2 alpha kinase 3)
- KCNA3 (potassium voltage-gated channel subfamily A member 3)
- KCNA4 (potassium voltage-gated channel subfamily A member 4)
- KCNA5 (potassium voltage-gated channel subfamily A member 5)
- KCNE1 (potassium voltage-gated channel subfamily E regulatory subunit 1)
- KCNE2 (potassium voltage-gated channel subfamily E regulatory subunit 2)
- KCNH2 (potassium voltage-gated channel subfamily H member 2)
- KCNJ5 (potassium inwardly rectifying channel subfamily J member 5)
- KCNK3 (potassium two pore domain channel subfamily K member 3)
- KCNQ1 (potassium voltage-gated channel subfamily Q member 1)
- KCNQ1-AS1 (KCNQ1 antisense RNA 1)
- KCNQ4 (potassium voltage-gated channel subfamily Q member 4)
- NOS1AP (nitric oxide synthase 1 adaptor protein)
- PKP2 (plakophilin 2)
- RWS (Ragweed sensitivity)
- SCD (stearoyl-CoA desaturase)
- SCN4B (sodium voltage-gated channel beta subunit 4)
- SCN5A (sodium voltage-gated channel alpha subunit 5)
- SNTA1 (syntrophin alpha 1)
- TRDN (triadin)

Gene set: Romano-Ward Syndrome
